immunodeficiency 114
Drosophila melanogaster, Alliance of Genome Resources disease annotations

A primary immunodeficiency disease that is characterized by the onset of oral ulcers and recurrent skin and respiratory infections in early infancy and that has material basis in homozygous mutation in the SLC19A1 gene on chromosome 21q22.

Identifier: DOID:0061080
Synonyms: folate-responsive immunodeficiency 114; IMD114
Parent terms: is a autosomal recessive disease; is a primary immunodeficiency disease
Evidence codes: IEA electronic annotation

Associated genes (3):
- CG14694 (uncharacterized protein): implicated via orthology, IEA based on SLC19A1 (Hsa)
- CG6574 (uncharacterized protein): implicated via orthology, IEA based on SLC19A1 (Hsa)
- CG17036 (uncharacterized protein): implicated via orthology, IEA based on SLC19A1 (Hsa)
